Transcription factor: ZNF267 (zinc finger protein 267)
Species: Homo sapiens
Database: ChEA3 tissue library, heart
Content: genes co-expressed with the factor in samples of this tissue

Co-expressed genes (300):
YTHDF3, CTD-2666L21.1, ANKRD20A7P, EEF1DP7, CSNK2A3, TPH1, PZP2P, TRGV3, CASP8AP2, RP11-96L14.7, AMZ1, ZNF550, FUT4, RNASE7, RP3-454G6.2, MS4A15, SLC24A4, RP11-27I1.4, SCAMP1, BCAS1, ARHGEF38, VDAC1P8, TPTE2P2, GLUD1P3, MRPS31P4,
RP11-206L10.8, LA16C-306E5.2, CT62, HCAR3, RP11-727A23.1, CD99P1, PIGBOS1, SYNJ2BP-COX16, RCL1, TSTD3P, UBXN8, MISFA, PRIM2, TZMP1, PARGP1, AC093642.5, NKAPP1, DGCR5, BMS1P4, ATP6V0D2, ALX3, BPI, FAM91A1, IGSF22, AC027682.1,
RPL23AP53, CEP164P1, HCG27, ZC3H10, ANKRD20A2P, RP11-177B4.1, PPP1R2, ATP2C2, DNAAF4, HAPSTR1, SUGT1P3, GHRL, RP11-113D6.10, ANKRD18DP, LINC00674, RP11-407P15.1, ZNF518A, RP11-295P9.13, HSD3BP5, CDR1, C20orf204, TMED6, RPL13AP25, SRP54-AS1, TAT,
OR2C3, TEX21P, CTD-2547E10.6, ULK4P2, BMS1P22, RP11-553K23.2, SMURF2P1, BMS1P7, IQCH, ALG1L2, BMS1P2, ZBTB45P1, MEI4, REP15, AC092835.2, KLRA1P, RP11-403I13.4, AC016582.2, LRTM3, PRSS51, ACMSD, PDZK1P1, RPSAP41, STRIP1, STPG4,
AC000095.12, AC009120.3, C4BPA, RP11-84A14.6, FLVCR2, INHCAP, PKD1L3, AC004381.8, NFATC3, TAS2R12P, ZNF512, DPYS, BCORP1, GJA9, SCGB1A1, SPTLC1P1, PA2G4P4, SUGT1P1, OR2A1, CYP4F2, RPL23AP34, RBBP4P2, UGT1A6, RP11-506K19.1, UBE2Q2P16,
RP11-353N4.5, XX-FW81066F1.2, RP11-343C2.9, MGAM2, GPR79P, PGBD4P3, HNRNPA1P7, MUC5B, PAX9, ACSM4, DMBT1, KRT13, RPS9P1, HCG22, OR7E126P, CYP4F11, RP11-123K3.4, RP11-551L14.8, RP11-495P10.10, PPP1R2P1, F11, RNF2P1, CTC-295J13.3, MRPL35P3, RP11-343C2.7,
FAM25A, RP11-885B4.2, ZFAT, RP11-50E11.2, DEFB109B, ERLEC1P1, RP13-33H18.1, SAA2-SAA4, SAA4, SCEL, ZNF883, RP11-382B18.5, KRT4, RP4-614O4.11, ZBTB32, GOLGA8M, LGALS17A, SEPTIN14P19, BMS1P21, CTD-2285G11.1, PPP1R42, OR5BK1P, ACKR5, CCDC196, CCDC179,
RNASE3, FAM91A3P, WEE2, MUC22, XXBAC-BPG181B23.6, SPINK7, MT1DP, ENPP7P4, SNX18P26, SRD5A2, SIGLEC6, GLUD1P2, KRTAP5-11, HSFY2, BP-2171C21.2, PFN1P3, RP11-262H14.11, AKR1C8, PDXDC2P, ANOS2P, AGAP13P, OR52H2P, SCN1A, VPS11, KRT6C,
ENO4, FAM238A, MKRN3, PLGLB2, DEFB109D, RP11-472I20.5, DPPA2P4, AC005752.10, RP11-403I13.9, ALDH3B2, RPS21P4, LRRC77P, ZNF839P1, FAM187B2P, MIPEPP3, FGL1, RP11-69H7.2, DFFBP1, RP11-497H16.7, HMGB1P35, TEX12, AC130709.1, AC007389.1, RP11-508N22.9, GPR61,
TPTE2P6, AC010642.2, AC018804.6, HSD17B13, PCBP2P1, CFAP47, NUP210P3, RP11-1223D19.2, FAM25BP, FAM3D, AC002429.5, RP11-55J15.2, HNRNPCP2, LY6D, ANKRD20A11P, ZNF718, RP5-937E21.8, NR2E3, TRGV1, RP11-848G14.2, IL36RN, IDSP1, FXYD2, RP11-434D12.1, RP11-141C7.2,
RP11-213G2.1, BMS1P3, RP11-23J9.6, RP11-73B2.6, ZNF705A, KRT6A, AC007283.4, CYP4A26P, PRSS21, UGT2B7, DRC11L, CTD-2313N18.7, RAB28P5, TMEM238L, RNF186, SFTA3, RP11-611O2.3, SMIM2, ENDOU, RPL13AP6, AP005242.1, CH17-385C13.2, PFN1P4, PDE4DIPP4, RP11-17M15.2,
RP11-6B6.3, OFD1P6Y, RP3-511B24.5, LRRC37A11P, RP11-1036E20.7, PCED1B, HSD3B1, RP11-403P17.5, OR6U2P, PTPRVP, ACOT6, SIGLEC22P, SPDYE18, RP3-465N24.5, RP11-204M4.2, RP11-346J10.2, AP002884.2, AC144568.4, C3orf85, CCDC13, RP11-330M2.4, CH17-478G19.2, NUS1P2, RP13-210D15.4, RPL23AP64
